histone H3T6 kinase activity
Bos taurus, Gene Ontology annotations

Catalysis of the reaction: histone H3-threonine (position 6) + ATP = histone H3-phosphothreonine (position 6) + ADP. This reaction is the addition of a phosphate group to the threonine residue at position 6 of histone H3.

Identifier: GO:0035403
Synonyms: histone H3-T6 kinase activity; histone kinase activity (H3-T6 specific); histone threonine kinase activity (H3-T6 specific); histone-threonine kinase activity (H3-T6 specific)
Parent terms: is a protein serine/threonine kinase activity; is a histone H3 kinase activity
Aspect: molecular function
Evidence codes: IEA electronic annotation; ISS sequence or structural similarity

Genes annotated directly (1):
- PRKCB (protein kinase C beta): enables, ISS; IEA
